# Cycling Basal Cell Trachea Mouse

Organism: Mus musculus
Source: Enrichr library CellMarker 2024
Set type: marker genes of a cell type
Resource: http://bio-bigdata.hrbmu.edu.cn/CellMarker/

Genes (202):
Anapc5, Bub1b, Cenpl, Birc5, Esco2, Tubb4a, KIF4A, Smc4, Kif23, Spc24, Id3, Snrpd1, Fn1, Kif22, Hdgf, Cdca4, Rad51, Arhgef39, Ube2c, Vangl1, Fbxo5, Hirip3, Ptn, Gtse1, Lsm5,
Selenoh, Gpsm2, Hmmr, Tcf19, Ptma, H2az2, Kif20a, Rrm1, Dck, Zdhhc2, H2ax, Xpo1, Kif2c, Ube2s, Alyref, Nup62, Nucks1, Ywhah, Bora, Aspm, Kpnb1, Depdc1a, Rrm2, Cdc25c, Cdkn2c,
Tpx2, Mxd3, Ckap2, Trim59, Plac9, G2e3, Ndc1, Psat1, Diaph3, Ran, Fam111a, Topbp1, Snrpg, Ptms, Mis18bp1, Ccnb2, Hmgb2, Atp1b3, Nemp1, Arl6ip1, Hp1bp3, Kif18b, Miip, Rcc1, Srrt,
Tuba1c, H2az1, Nde1, Cdk1, Kif15, Kif11, Pbk, Cenpm, Ncapd2, Iqgap3, Stmn1, Tk1, Fmr1, Kifc1, Ndc80, Ckap5, Nudt1, Jpt1, Cdca3, Racgap1, Ube2t, Ect2, Tex10, Prc1, Dbf4,
Mcm7, Knstrn, Ncapd3, Cdca8, Nuf2, Kif20b, Arhgap19, Cks2, Dnph1, Ckap2l, Knl1, Sh3gl1, Mad2l1, Reep4, Suv39h1, Cdc20, Nrm, Sae1, Hjurp, Asf1b, Rfwd3, Cks1b, Ppia, Dut, Ccng2,
Pclaf, Ccna2, Cenpe, Uhrf1, Cenpf, Dek, Plk1, Cenpa, Cenpw, Atrx, Ccnb1, Lbr, Cip2a, Tmem167, Dlgap5, H1f0, Smc2, Lsm2, Kpna2, Cdkn2d, Clic1, Usp1, Jpt2, Cep192, Spc25,
Cdca2, Tmpo, Cdkn3, Pif1, Banf1, Cit, Rnaseh2c, Rad21, Arhgap11a, Lsm6, Sgo1, Pmf1, Ncaph, Foxm1, Cbx3, Lsm3, Lig1, Mki67, Lsm8, Anln, Lin54, Frat2, Mcm3, Incenp, Fen1,
Nxt1, Lmna, Mis18a, Rnf26, Top2a, Atad2, Tubb6, Aurka, Espl1, Hmgb1, Pimreg, Serpinb8, Cep55, Hmgn2, Gas2l3, Tacc3, Rangap1, Cenpn, Nusap1, Nsmce2, Hnrnpul2, Aurkb, Ncapg, Lmnb1, Sack1d,
Smc1a, Ska3
